Relations of Homo sapiens KRTAP5-4 in curated interaction databases, through Pathway Commons

KRTAP5-4 interacts with ADAMTSL4 (IntAct/BioGRID) [PMID 32296183]; BAG5 (IntAct/BioGRID) [PMID 32296183]; CATSPER1 (IntAct/BioGRID) [PMID 32296183]; CRCT1 (IntAct/BioGRID) [PMID 32296183]; CREB5 (IntAct/BioGRID) [PMID 32296183]; CRY2 (IntAct/BioGRID) [PMID 32296183]; CYSRT1 (IntAct/BioGRID) [PMID 32296183]; GLRX3 (IntAct) [PMID 32296183]; HOXA1 (IntAct/BioGRID) [PMID 32296183]; KRTAP1-1 (IntAct/BioGRID) [PMID 32296183]; KRTAP1-3 (IntAct/BioGRID) [PMID 32296183]; KRTAP10-8 (IntAct/BioGRID) [PMID 32296183]; KRTAP11-1 (IntAct/BioGRID) [PMID 32296183]; KRTAP5-2 (IntAct/BioGRID) [PMID 32296183]; KRTAP5-9 (IntAct/BioGRID) [PMID 32296183]; KRTAP9-2 (IntAct/BioGRID) [PMID 32296183]; KRTAP9-3 (IntAct/BioGRID) [PMID 32296183]; LCE1B (IntAct/BioGRID) [PMID 32296183]; LCE1C (IntAct/BioGRID) [PMID 32296183]; LCE1D (IntAct/BioGRID) [PMID 32296183]; LCE1E (IntAct/BioGRID) [PMID 32296183]; LCE1F (IntAct/BioGRID) [PMID 32296183]; LCE2C (IntAct/BioGRID) [PMID 32296183]; LCE3A (IntAct/BioGRID) [PMID 32296183]; LCE3B (IntAct/BioGRID) [PMID 32296183].
KRTAP5-4 interacts with LCE3C (IntAct/BioGRID) [PMID 32296183]; LCE4A (IntAct/BioGRID) [PMID 32296183]; LCE5A (IntAct/BioGRID) [PMID 32296183]; MEOX2 (BioGRID) [PMID 32296183]; NBPF19 (BioGRID) [PMID 32296183]; NOTCH2NLA (BioGRID) [PMID 32296183]; NOTCH2NLC (IntAct) [PMID 32296183]; NUFIP2 (IntAct/BioGRID) [PMID 32296183]; OTX1 (IntAct) [PMID 32296183]; PLEKHF2 (IntAct/BioGRID) [PMID 32296183]; POU4F2 (IntAct/BioGRID) [PMID 32296183]; RGS17 (IntAct/BioGRID) [PMID 32296183]; SMCP (IntAct/BioGRID) [PMID 32296183]; UBE2I (BioGRID) [PMID 32296183].